Organism: Homo sapiens
Source: Harmonizome dataset DisGeNET Gene-Disease Associations
Set type: disease
Association: gene-disease associations curated from genetic association studies
Measurement: genetic association by data aggregation from genome-wide association and other genetic association studies

Genes (48):
IL7, EIF4E, CD38, ELAVL2, CDKN2B, TERT, SCT, FHIT, NQO1, RUNX1T1, TIMP1, STAT3, CD19, AFF4, MLLT10, JAK3, ACIN1, MCL1, NUTM1, CDK6, PPP1R1A, SLC29A1, SLC25A1, PON1, CDKN2A,
FAS, S100A9, FLT3, KMT2A, MLLT1, ABCG2, ANXA2, AFF1, MME, HOXA9, S100A1, ETV6, AFF3, SULT1A1, HDAC9, CRYZ, S100B, MPO, S100A8, MEIS1, MNX1, DCK, MAP2K7

Set: Infant Acute Lymphoblastic Leukemia
Link: https://www.disgenet.org/browser/0/1/0/C4054727
